mitochondrial ADP transmembrane transport
Danio rerio, Gene Ontology annotations

The process in which ADP is transported across a mitochondrial membrane, into or out of the mitochondrion.

Identifier: GO:0140021
Parent terms: is a ADP transport; is a purine-containing compound transmembrane transport; is a nucleotide transmembrane transport
Aspect: biological process
Evidence codes: IEA electronic annotation

Genes annotated directly (2):
- si:dkey-251i10.1 (si:dkey-251i10.1): involved in, IEA
- slc25a17l (solute carrier family 25 member 17-like): involved in, IEA
